Transcription factor: SOX3 (SRY-box transcription factor 3)
Species: Homo sapiens
Database: ChEA3 tissue library, all tissues
Content: genes co-expressed with the factor in samples of this tissue

Co-expressed genes (300):
CTD-2218G20.1, BCL2L12, SOX1, PTCHD3P2, AE000660.4, CRB2, RPS15AP38, CTD-3030D20.1, RP11-227H15.7, HES5, AC007365.4, HES4, SEMA5B, SALL2, GLI3, AC069154.4, CTB-50L17.2, SOX21, RPL27AP8, RP11-10K17.3, RPS15AP40, RP11-325O24.5, RPL17P25, ARMCX7P, CENPV,
SOX2, RPL36AP39, RP11-283C24.2, RP11-195C7.2, RP11-53I6.1, EFS, RP11-67P15.1, C1orf226, RP5-1052M9.1, RPL13, RP11-328L11.1, CNTFR, POU3F3, BTBD17, MEX3A, ZNF618, RPL17P1, COL4A6, RP11-573G6.2, DALRD3, FOXG1, AC079741.2, AC096649.1, RPL17P37, CTD-2086L14.1,
RPS27P14, IGDCC3, BOC, IGF2BP2, FZD3, RP1-153P14.3, RPL31P52, RPS3AP42, PGM5P2, ZNF219, RPS24P17, RPS15AP11, RPL17, COX5AP2, DTX4, CTA-276O3.4, FGFBP3, CTB-63M22.1, DPYSL4, RPS15A, RPL7AP73, RP11-478C6.4, RP11-296O14.1, RP11-20O24.4, RP11-362F19.2,
RPSAP20, RP11-107F6.4, RPS2P35, RACK1, RP11-715I4.1, RP11-216N21.2, RCOR2, ELFN1, RPL7P9, SP8, PRDM16, MAGED4B, RPS15AP24, TTYH1, RP11-383G10.3, ADM5, ANO8, RPL7AP57, RPL13P, LDLRAD2, RPL34P26, CTC-479C5.11, FEZF2, RPSAP69, RP1-52D1.1,
H3P36, CTD-2550O8.7, RPL3P4, MAB21L3, TSPAN18, SMOC1, IRX5, YWHAE, HNRNPA1P40, TMSB15A, AC005534.6, ECI1, LYPD1, RP11-397E7.1, CTD-2027I19.2, RPS16P9, IRX3, RP11-466F5.9, NR2F1, ZNF775, NCKAP5, DPYSL5, ADAM1A, RP11-312A15.3, RPS17P1,
COPS9, RP11-61F5.1, PEA15, SOX12, DYNLT2B, CIB2, VANGL2, RPL17P41, KB-1247B1.1, RP11-321C24.4, RP11-255I10.1, RP11-507E23.1, PRRG3, RP11-77O7.1, RP11-382N13.1, RP11-306I1.1, CDON, SIX3, MDFI, AC005786.3, CTD-3141N22.1, RP11-156G14.6, MACROH2A2, IGFBP2, AF277315.13,
RP4-785G19.2, ARL3, AC098828.3, RPL6P21, PSPH, AL022237.3, RP11-122G18.7, RP11-395C3.1, RP11-624L12.1, AC008753.3, LHX2, MNAT1, SMO, RPL7AP33, RP3-486D24.1, MSRB2, SNRPD1, AC105402.2, SRGAP3, RPL6P30, RPL7P27, RPS15AP27, RPSAP55, RPL36AP43, ROR1,
RP11-275I14.2, AC093106.6, RPS20P24, SDK2, ZNF302, RP11-262M14.2, CCDC74A, AC006461.2, CNIH2, RPS15AP17, AC079150.2, SRRM3, PCGF2, RPL13AP2, CHD7, RPL17P22, RPL37A, RPL38P3, AC104076.2, RP11-793K1.1, GNAZ, RPSAP75, AC104843.3, HSPA4, NKAIN4,
AC073657.1, SIX5, RGMA, AC004019.10, SAT2, ZIC1, SLC2A4, RPL35P9, FAM171A2, FZD2, NCBP2AS2, ZNF423, RP11-1042B17.1, RPS15AP18, DPYSL3, AC011933.2, SPP2, AC007394.3, RPS4XP4, RPL17P20, RP11-366M4.17, CDC25A, RP11-214N15.5, GREB1L, GTPBP3,
TIMELESS, RPS8P3, NES, GLI2, LRRN1, EEF1A1P41, DIO3, RRN3P3, RPL13P6, RPL21P4, DDAH2, ATP5MC2, RPL17P51, RGS20, RP3-375P9.2, RPL37P6, LRRC55, AB019441.29, SNRPFP1, CCDC8, RPL12P47, RPS7P12, DIXDC1, RP5-890O15.3, NPIPA3,
ARVCF, CBX1, RP11-292B8.2, RPS10P16, MARCKSL1, IRX1, RP11-51O6.1, ZSCAN18, RPSAP73, FAHD2B, CRIPAK, PLA2G4B, RP11-83M16.1, RPS23P1, E2F6, RND2, GJD2, GMPSP1, RPS20P2, LYLDT1, RPS10, AGPAT4, CCDC34, AL132640.1, BEND5,
RP11-25I15.1, RP11-324J13.1, RPL36A, MDK, PRR36, WSCD1, LGI2, MAGEF1, RP11-395M19.1, RPL35AP21, CHRNA7, RP11-1046B16.1, RPS2P48, HSD11B1L, RPL7P55, OR9Q1, NKAIN1, RPL6P25, RPS3AP47, RPS27P25, TCF7L1, RPL34P1, TMEM121, RPL17P17, RPL21P40
